chitin binding
Danio rerio, Gene Ontology annotations

Binding to chitin, a linear polysaccharide consisting of beta-(1->4)-linked N-acetyl-D-glucosamine residues.

Identifier: GO:0008061
Parent terms: is a carbohydrate derivative binding
Aspect: molecular function
Evidence codes: IEA electronic annotation

Genes annotated directly: enables, IEA (4):
- chia.6 (chitinase, acidic.6)
- ovgp1 (oviductal glycoprotein 1)
- chid1 (chitinase domain containing 1)
- si:ch211-226m16.2 (si:ch211-226m16.2)
